Gene list: MCM8-AS1
Species: Homo sapiens
Database: Enrichr library lncHUB lncRNA Co-Expression
Set type: genes whose expression correlates most with the named gene across public RNA-seq samples
Resource: https://amp.pharm.mssm.edu/lnchub/

Genes (100):
SEM1, THOC6, KIFC1, SETD6, PFDN6, SNRPD1, KPTN, WRAP53, TRIR, SNRPC, PSMG3, LSM7, E2F1, SAMD1, CDT1, AURKAIP1, RAD9A, CDC25C, CHTF18, PTTG2, SARNP, ZNF133, NR2C2AP, TEDC2, EXOSC9,
PIH1D1, SNRPF, PET100, CCDC12, KIF22, RNASEH2A, DSN1, UBE2C, CENPH, SSNA1, GADD45GIP1, H2AX, PSMC3IP, EME1, POC1A, TRAIP, CEP131, MAGOH, PMFBP1, PNKP, NRM, RECQL4, NCAPH2, DYNC2I2, DTYMK,
DPH7, VPS16, LIG1, CPSF4L, NOP56, BRICD5, ITPA, ZMYND19, LBHD1, LSMEM2, TEDC1, SAC3D1, TRMU, PAFAH1B3, CCHCR1, DNAJC9, PPP1R35, PRPF31, SRRT, ILKAP, PCNA, SPC24, RAD54L, SURF2, TROAP,
RPP21, POP7, NUDT1, THAP3, SNRPB, MND1, POP5, NOL12, TRIM39-RPP21, POLD1, PAXX, UBE2S, DDX39A, COMMD4, MRPS26, C1orf35, SNRPA, WASHC1, CENPM, LENG1, ROMO1, PTTG1, PCLAF, FEN1, AURKB
